Organism: Mus musculus
Source: miEAA, GO Annotations indirect mature

microRNAs (4):
- mmu-miR-15a-5p
- mmu-miR-9-5p
- mmu-miR-452-5p
- mmu-let-7b-5p

microRNA set: single-stranded DNA 5'-3' DNA exonuclease activity (GO:0045145)
